# axial skeleton lumbar region

Organism: Mus musculus
Source: Alliance of Genome Resources curated wild-type expression
Aspect: anatomical structure

Genes expressed here (33):
- Serpina3n (serine (or cysteine) peptidase inhibitor, clade A, member 3N): (TS23, RNA in situ) PMID:21267068
- Slc26a2 (solute carrier family 26 (sulfate transporter), member 2): (TS22, RNA in situ) PMID:26077908; (TS23, RNA in situ) PMID:21267068
- Loxl3 (lysyl oxidase-like 3): (TS23, RNA in situ) PMID:21267068
- Kdelr2 (KDEL (Lys-Asp-Glu-Leu) endoplasmic reticulum protein retention receptor 2): (TS23, RNA in situ) PMID:21267068
- Col1a1 (collagen, type I, alpha 1): (TS26, RNA in situ) PMID:8563024
- Itga10 (integrin, alpha 10): (TS23, RNA in situ) PMID:21267068
- Col9a2 (collagen, type IX, alpha 2): (TS23, RNA in situ) PMID:21267068
- Smagp (small cell adhesion glycoprotein): (TS23, RNA in situ) PMID:21267068
- Fzd9 (frizzled class receptor 9): (TS23, RNA in situ) PMID:21267068
- Foxa2 (forkhead box A2): (TS22, RNA in situ) PMID:26077908
- Col11a1 (collagen, type XI, alpha 1): (TS26, RNA in situ) PMID:8563024
- Fibin (fin bud initiation factor homolog (zebrafish)): (TS23, RNA in situ) PMID:21267068
- Epyc (epiphycan): (TS23, RNA in situ) PMID:21267068
- Cdh2 (cadherin 2): (TS23, RNA in situ) PMID:21267068
- Irx2 (Iroquois homeobox 2): (TS23, RNA in situ) PMID:21267068
- Gdf5 (growth differentiation factor 5): (TS22, RNA in situ) PMID:26077908
- Cftr (CF transmembrane conductance regulator): (TS22, RNA in situ) PMID:26077908
- Col2a1 (collagen, type II, alpha 1): (TS26, RNA in situ) PMID:8563024
- Gpx7 (glutathione peroxidase 7): (TS23, RNA in situ) PMID:21267068
- Egfr (epidermal growth factor receptor): (TS23, RNA in situ) PMID:21267068
- Fbln5 (fibulin 5): (TS23, RNA in situ) PMID:21267068
- Rflna (refilin A): (TS23, RNA in situ) PMID:21267068
- Chrd (chordin): (TS20, RNA in situ) PMID:20807528
- Chad (chondroadherin): (TS22, RNA in situ) PMID:26077908
- R3hcc1l (R3H domain and coiled-coil containing 1 like): (TS23, RNA in situ) PMID:21267068
- Acta2 (actin alpha 2, smooth muscle, aorta): (TS21, immunohistochemistry) PMID:11731255
- Plod1 (procollagen-lysine, 2-oxoglutarate 5-dioxygenase 1): (TS23, RNA in situ) PMID:21267068
- Slc40a1 (solute carrier family 40 (iron-regulated transporter), member 1): (TS23, RNA in situ) PMID:21267068
- Cldn1 (claudin 1): (TS23, RNA in situ) PMID:21267068
- Vill (villin-like): (TS23, RNA in situ) PMID:21267068
- Fbln7 (fibulin 7): (TS23, RNA in situ) PMID:21267068
- Pecam1 (platelet/endothelial cell adhesion molecule 1): (TS21, immunohistochemistry) PMID:11731255
- Sgms2 (sphingomyelin synthase 2): (TS23, RNA in situ) PMID:21267068

Further genes annotated to more specific terms (58):
Anxa5, Apod, Arf4, Bmper, Btg3, C1qtnf3, Clec3a, Cma1, Ctsk, Dpp6, Dpt, Eif2b1, Emilin3, En1, Eva1b, Fam91a1, Fosl2, Foxa3, Gask1b, Gata6, H2-T10, H2-T22, Hoxa10, Hoxa4, Hoxa5,
Hoxb4, Hoxb6, Hoxc10, Hoxc11, Hoxc5, Hoxc6, Hoxc9, Hoxd4, Hoxd8, Hoxd9, Iqgap2, Klk10, Lasp1, Matn3, Msrb3, Mtss2, Ndnf, Ogn, Pamr1, Parp8, Pax1, Ptp4a1, Rarg, Ribc2, Scube2,
Scube3, Sdc4, Slc35e3, Sorbs1, Srpx, Thbd, Tpsb2, Trpv4

Identifier: EMAPA:17393
Parent terms: part of axial skeleton
Child terms with annotated genes: lumbar vertebral pre-cartilage condensation (1); lumbar vertebral cartilage condensation (28); lumbar vertebra (12); lumbar intervertebral disc (28)
